# PMC2704959-pcbi.1000446.s001.doc-0-AAK1 AAK1

Organism: Homo sapiens
Source: Enrichr library Rummagene kinases
Set type: gene sets mined from supplementary tables of open-access papers
Resource: https://rummagene.com/

Genes (137):
- ABL1 (ABL proto-oncogene 1, non-receptor tyrosine kinase)
- ACVR1B (activin A receptor type 1B)
- ACVR2A (activin A receptor type 2A)
- AKT3 (AKT serine/threonine kinase 3)
- ALK (ALK receptor tyrosine kinase)
- ANKK1 (ankyrin repeat and kinase domain containing 1)
- AURKB (aurora kinase B)
- AURKC (aurora kinase C)
- BLK (BLK proto-oncogene, Src family tyrosine kinase)
- BMPR1A (bone morphogenetic protein receptor type 1A)
- BRAF (B-Raf proto-oncogene, serine/threonine kinase)
- BTK (Bruton tyrosine kinase)
- CAMK1 (calcium/calmodulin dependent protein kinase I)
- CAMK2A (calcium/calmodulin dependent protein kinase II alpha)
- CAMK2B (calcium/calmodulin dependent protein kinase II beta)
- CAMK4 (calcium/calmodulin dependent protein kinase IV)
- CAMKK1 (calcium/calmodulin dependent protein kinase kinase 1)
- CDC42BPA (CDC42 binding protein kinase alpha)
- CDC42BPB (CDC42 binding protein kinase beta)
- CDK11A (cyclin dependent kinase 11A)
- CDK11B (cyclin dependent kinase 11B)
- CDK16 (cyclin dependent kinase 16)
- CDK17 (cyclin dependent kinase 17)
- CDK19 (cyclin dependent kinase 19)
- CDK5 (cyclin dependent kinase 5)
- CDK7 (cyclin dependent kinase 7)
- CHEK1 (checkpoint kinase 1)
- CIT (citron rho-interacting serine/threonine kinase)
- CLK3 (CDC like kinase 3)
- CLK4 (CDC like kinase 4)
- COQ8A (coenzyme Q8A)
- COQ8B (coenzyme Q8B)
- CSNK1D (casein kinase 1 delta)
- CSNK1G2 (casein kinase 1 gamma 2)
- CSNK1G3 (casein kinase 1 gamma 3)
- DAPK1 (death associated protein kinase 1)
- DAPK2 (death associated protein kinase 2)
- DCLK2 (doublecortin like kinase 2)
- DCLK3 (doublecortin like kinase 3)
- DMPK (DM1 protein kinase)
- DYRK1B (dual specificity tyrosine phosphorylation regulated kinase 1B)
- EIF2AK2 (eukaryotic translation initiation factor 2 alpha kinase 2)
- EPHA2 (EPH receptor A2)
- EPHA3 (EPH receptor A3)
- EPHA6 (EPH receptor A6)
- EPHA7 (EPH receptor A7)
- EPHB2 (EPH receptor B2)
- EPHB3 (EPH receptor B3)
- ERBB4 (erb-b2 receptor tyrosine kinase 4)
- FER (FER tyrosine kinase)
- FES (FES proto-oncogene, tyrosine kinase)
- FGFR3 (fibroblast growth factor receptor 3)
- FGFR4 (fibroblast growth factor receptor 4)
- FLT3 (fms related receptor tyrosine kinase 3)
- FPGT-TNNI3K (FPGT-TNNI3K readthrough)
- FYN (FYN proto-oncogene, Src family tyrosine kinase)
- GAK (cyclin G associated kinase)
- HCK (HCK proto-oncogene, Src family tyrosine kinase)
- INSR (insulin receptor)
- INSRR (insulin receptor related receptor)
- JAK2 (Janus kinase 2)
- LATS2 (large tumor suppressor kinase 2)
- LCK (LCK proto-oncogene, Src family tyrosine kinase)
- MAP2K3 (mitogen-activated protein kinase kinase 3)
- MAP2K4 (mitogen-activated protein kinase kinase 4)
- MAP3K20 (mitogen-activated protein kinase kinase kinase 20)
- MAP3K4 (mitogen-activated protein kinase kinase kinase 4)
- MAP3K9 (mitogen-activated protein kinase kinase kinase 9)
- MAP4K1 (mitogen-activated protein kinase kinase kinase kinase 1)
- MAP4K3 (mitogen-activated protein kinase kinase kinase kinase 3)
- MAPK10 (mitogen-activated protein kinase 10)
- MAPK12 (mitogen-activated protein kinase 12)
- MAPK3 (mitogen-activated protein kinase 3)
- MAPK7 (mitogen-activated protein kinase 7)
- MAPK9 (mitogen-activated protein kinase 9)
- MAPKAPK2 (MAPK activated protein kinase 2)
- MAPKAPK5 (MAPK activated protein kinase 5)
- MARK3 (microtubule affinity regulating kinase 3)
- MARK4 (microtubule affinity regulating kinase 4)
- MERTK (MER proto-oncogene, tyrosine kinase)
- MET (MET proto-oncogene, receptor tyrosine kinase)
- MYLK2 (myosin light chain kinase 2)
- MYO3A (myosin IIIA)
- NEK1 (NIMA related kinase 1)
- NEK2 (NIMA related kinase 2)
- NEK7 (NIMA related kinase 7)
- NEK9 (NIMA related kinase 9)
- NTRK3 (neurotrophic receptor tyrosine kinase 3)
- NUAK1 (NUAK family kinase 1)
- NUAK2 (NUAK family kinase 2)
- PAK3 (p21 (RAC1) activated kinase 3)
- PAK4 (p21 (RAC1) activated kinase 4)
- PDGFRB (platelet derived growth factor receptor beta)
- PDPK1 (3-phosphoinositide dependent protein kinase 1)
- PDPK2P (3-phosphoinositide dependent protein kinase 2, pseudogene)
- PHKG2 (phosphorylase kinase catalytic subunit gamma 2)
- PIK3CA (phosphatidylinositol-4,5-bisphosphate 3-kinase catalytic subunit alpha)
- PIM3 (Pim-3 proto-oncogene, serine/threonine kinase)
- PIP5K1A (phosphatidylinositol-4-phosphate 5-kinase type 1 alpha)
- PKMYT1 (protein kinase, membrane associated tyrosine/threonine 1)
- PLK1 (polo like kinase 1)
- PLK3 (polo like kinase 3)
- PRKCE (protein kinase C epsilon)
- PRKCH (protein kinase C eta)
- PRKD2 (protein kinase D2)
- PRKD3 (protein kinase D3)
- PRKX (protein kinase cAMP-dependent X-linked catalytic subunit)
- PRKY (protein kinase Y-linked (pseudogene))
- PTK6 (protein tyrosine kinase 6)
- RET (ret proto-oncogene)
- RIOK1 (RIO kinase 1)
- RIPK2 (receptor interacting serine/threonine kinase 2)
- ROS1 (ROS proto-oncogene 1, receptor tyrosine kinase)
- RPS6KA2 (ribosomal protein S6 kinase A2)
- RPS6KA5 (ribosomal protein S6 kinase A5)
- SLK (STE20 like kinase)
- SRPK1 (SRSF protein kinase 1)
- SRPK2 (SRSF protein kinase 2)
- STK10 (serine/threonine kinase 10)
- STK11 (serine/threonine kinase 11)
- STK17B (serine/threonine kinase 17b)
- STK24 (serine/threonine kinase 24)
- STK26 (serine/threonine kinase 26)
- STK32B (serine/threonine kinase 32B)
- STK32C (serine/threonine kinase 32C)
- STK36 (serine/threonine kinase 36)
- SYK (spleen associated tyrosine kinase)
- TGFBR1 (transforming growth factor beta receptor 1)
- TGFBR2 (transforming growth factor beta receptor 2)
- TLK1 (tousled like kinase 1)
- TLK2 (tousled like kinase 2)
- TNK2 (tyrosine kinase non receptor 2)
- TNNI3K (TNNI3 interacting kinase)
- TSSK1A (testis specific serine kinase 1A (pseudogene))
- TSSK1B (testis specific serine kinase 1B)
- TYRO3 (TYRO3 protein tyrosine kinase)
- ZAP70 (zeta chain of T cell receptor associated protein kinase 70)

Study: PMC2704959
